Transcription factor: DLX2 (distal-less homeobox 2)
Species: Homo sapiens
Database: ChEA3 tissue library, endocrine glands
Content: genes co-expressed with the factor in samples of this tissue

Co-expressed genes (300):
SNX8, SPATA25, RP11-456P18.2, ADNP2, ZNF207, UAP1L1, MAP3K19, OVGP1, AP5Z1, GALR2, IQCJ, AC006355.3, SLC7A5P1, RPL12P24, SNAPC1, LATS2, ATG14, SRP72P2, ELK1, KYAT1, ATP6V0D1, CREBRF, TEX10, ZNF322P1, RNF114,
ZFYVE26, AC004945.1, SACK1G, RP11-18B3.3, RLF, GEM, ZNF670, MXD1, TCF24, SLC23A1, NUTM2E, POU4F3, KRT18P4, PPP1R15A, PEA15, HEXB, SIRT1, SNAI1, TSC1, PPRC1, TFAP2E, WDR26, RP11-392O18.2, ADAM11, LY96,
CBARP, RP11-737O24.3, NPM1P26, CTSA, NHLH1, UBR4, TEAD1, FBXO28, CDK5R1, REC114, MAFG, OGFOD1P1, DOHH, PUM1, ATP6V0E1, FREY1, SLC3A2, GPATCH3, HRH1, OSTM1, CBX5P1, POU5F1P4, TET3, TRPM7, CHRM4,
MYSM1, AOC2, POU1F1, CNTF, ATP6V1C1, DVL2, RP11-14I17.1, AP000350.6, TNFRSF10D, GHC-602D8.2, PLD6, MARK2P8, IQCJ-SCHIP1, RP11-767N6.2, CCNT1, APOBEC4, DIAPH3, CTNS, PRDX3P3, ZNF35, LRRC37A15P, NEMP1, RBM19, RP11-45M22.4, ZBTB40,
OR7E100P, ALOXE3, ELL, CLK3P2, TRHR, GLA, NEU1, AC007919.18, UTP20, PPT1, LINGO3, WDR49, RP11-397P13.6, SLC7A5P2, ZSCAN20, ZNF654, QSOX2, TAF5, RELT, TNFSF9, TAF2, ZNF878, MICU1, RP6-99M1.1, OR2L13,
RP11-393I2.2, RB1CC1, THOC6, GBA1, DIP2B, SLC25A44, AMDHD2, C8orf88, NOC3L, UBXN7, MEP1B, NPTN, RNF185, RP1-232L22__A.1, RRAGC, RP11-1006G14.5, CEP295NL, KPNA4, AFF4, FLCN, NFKBIB, PDC, TMEM38B, MIMS1, POU2F1,
CTD-2540L5.9, WASHC2C, LCORL, STX3, RP11-365D23.2, WASHC5, PRPS1P2, M6PR, DNA2, KRT8P29, CBL, LZTFL1, MARK2P17, RP11-417N10.3, CLDN19, EPG5, ATF4, GNPDA1, TMEM95, ATG12, RP11-18B3.2, RP11-430G17.1, SBNO1, RP11-361M10.3, CRY1,
AC007279.2, GTF2H1, TMBIM6, ZNF317, CREB5, SNX32, RBM15, ADAM20, MAP7D2, RPL7AP65, GPR176, AKAP17BP, HMGB1P14, GPR79P, CCDC17, LYPD1, TMED7-TICAM2, SH2D5, RASAL2, TUFT1, LSMEM1, ALKBH1, SEC61A2, ARL5B, FOXD4L6,
FAM53C, CTD-2410N18.5, LGALS8, ATP13A3, SIGLEC18P, CICP16, MARK2P6, THAP1, ADCY10, SRFBP1, IMMP1LP3, GAS2L3, UBR5, FKBP15, LRRC8E, CD300LB, PRNP, RP11-635N19.2, MED1, LAMP1, RP11-727F15.14, ZNF281, OR2L2, SAMD8, DDX6,
PLAGL2, GLMP, RP11-544O24.2, MRPS15P1, MAP1LC3B, MEX3C, ST13P21, PSMA2P1, ZNF79, YOD1, KHDC4, ZNF300, CHM, RP4-764D2.1, POLR3D, FNIP1, KDM5C, LHX4, ATG3, GAD2, VPS18, WASHC2A, AC006486.9, TMPRSS15, ZNF280A,
ARL8B, ATP6V1H, TNKS2, MTCO1P4, SNX16, PHLDA2, RBM27, FOXD3, ADAM21, MTND5P26, AMH, HNRNPC, NFIL3, C5orf34, RP1-186E20.1, GPC5, RP3-391O22.3, SLC10A5P1, RP11-536L3.4, LRTM3, TSC22D2, CLCF1, NUP58, GJA9, RP11-779O18.2,
TATDN1P1, PI4K2A, RNF103-CHMP3, FOXN2, MARK3P3, PPP2R2A, ETF1, EIF5, SMCR8, KISS1, PSORS1C1, CDCP2, RP11-529H22.1, ASH1L, SLC12A6, VAC14, ILRUN, FUT5, PPM1D, KIDINS220, SLC35A2, AP001331.1, PIP5K1A, RP1-138B7.4, TXLNG
